Organism: Mus musculus
Source: singleCellBase
Tissue: Gland

Markers, PMID 32930441 (3):
- Icam1 (intercellular adhesion molecule 1)
- Cd74 (CD74 antigen (invariant polypeptide of major histocompatibility complex, class II antigen-associated))
- Cd72 (CD72 antigen)

Cell type: Immune cells, Gland
Papers: Single-cell profiling of long noncoding RNAs and their cell lineage commitment roles via RNA-DNA-DNA triplex formation in mammary epithelium
